CYP27A1
Homo sapiens, Harmonizome dataset Pathway Commons Protein-Protein Interactions

cytochrome P450, family 27, subfamily A, polypeptide 1. This gene encodes a member of the cytochrome P450 superfamily of enzymes. The cytochrome P450 proteins are monooxygenases which catalyze many reactions involved in drug metabolism and synthesis of cholesterol, steroids and other lipids. This mitochondrial protein oxidizes cholesterol intermediates as part of the bile synthesis pathway. Since the conversion of cholesterol to bile acids is the major route for removing cholesterol from the body, this protein is important for overall cholesterol homeostasis. Mutations in this gene cause cerebrotendinous xanthomatosis, a rare autosomal recessive lipid storage disease. [provided by RefSeq, Jul 2008] (NCBI Entrez Gene Database, 1593)

Link: http://www.ncbi.nlm.nih.gov/gene/1593
Set type: interacting protein
Association: protein-protein associations from low-throughput or high-throughput protein-protein interaction data
Measurement: association by data aggregation

Genes (1):
PRDX4
